Organism: Homo sapiens
Source: Harmonizome dataset Allen Brain Atlas Prenatal Human Brain Tissue Gene Expression Profiles
Set type: tissue
Association: gene-tissue associations by differential expression of gene across tissues
Measurement: gene expression by microarray

High expression (976):
TFAP2B, FZD10-AS1, MYO3B, VIT, OCIAD1, CST5, HPCAL1, HSD17B6, SYNE3, HS3ST3A1, RAPGEF3, RTN3, BARHL2, ABHD12B, POU4F2, NDRG4, TSPAN7, SLC22A17, GOLT1A, SRD5A2, CASR, IRX5, COX6B2, LEF1, TMEM114,
HS3ST3B1, PAM, DKK4, GATA3, BNC2, NDRG2, PLD5, MAP1A, CDH22, PGM5-AS1, C2CD2L, PROK1, PNLIP, CHRNA6, LOC649294, IQSEC3, TFAP2D, ZNF436-AS1, FREM3, SERTAD4-AS1, TSPYL2, MOAP1, PLAU, CD82, PODNL1,
SPTBN5, ITM2C, RHBDD2, PNMA5, POU4F1, CST3, MAB21L1, ALK, SYP, ANKRD55, GJB6, NPTX2, CHRFAM7A, ADGRE5, LINGO3, CALY, OTX2, IRX6, APMAP, MANBAL, ZFP42, AK8, VDR, LGALS16, LINC00467,
LHX9, ENO2, PPL, WNT1, EBF3, EN1, CCDC140, COLGALT2, MLPH, GOLGA1, AIFM3, TINCR, PRR5L, OR2L8, CRNDE, WDR45B, WFDC12, PMCHL2, SLC5A2, NHERF4, TTC29, FAIM2, LRRC37A3, CASD1, TMEM130,
TP53INP2, TDO2, HNF1A-AS1, ATP6V1A, BRD3OS, SHOX2, ASIC4, ASCL4, KRTAP10-12, EFEMP1, RSPO1, PYCR2, SNU13, KCNH4, DMBX1, LONRF3, EN2, NTSR2, FBXL14, TMEM184C, LHFPL1, NMUR1, KRT72, OR10H2, NOVA1,
B3GNT1, CCHCR1, SCN3B, HPCAL4, KRT81, S100A7, NSF, TAC1, NDN, COL8A2, PLSCR5, SERPINB2, GPC3, ACP2, LOC100128164, CTXN3, PMCH, PAX3, PCDH17, ANKRD36BP1, BIK, BAIAP3, ZC4H2, IGSF5, MAPK3,
ATP12A, CHRNB3, NEXN-AS1, PGM5, SP5, POMGNT2, EYA4, BTBD17, MAP2K1, HRH4, EML2, LOC729973, PLD3, ZNF362, TJP1, GABARAPL3, TMEM235, EPS8L1, TTC39A, GPR50-AS1, NIBAN3, TAAR5, SLC25A48, PPP2CA, GLUD1,
C7orf57, PRSS1, APOO, C22orf23, VAT1L, PSD2, POU2F1, NRN1, PHYHIPL, ZFHX3, GREB1, COX17, GRM8, GABARAPL1, ABTB3, GLUD2, TMEM143, SLC26A11, SNX11, PSAP, NPFF, LSAMP, PBX3, GDPD2, EXOC3L2,
CA4, DMKN, PRODH, C22orf42, NKAIN4, SLC6A1, ZNF599, ARMC2, SMCR5, GNAS, BARHL1, SGTA, MIER3, MNMIP1, LIX1, PNMA6A, SPEF1, FNDC3A, NPPB, ACSL6, PSMD10, AP2M1, MESP2, MAGED2, DDO,
KCNK3, FITM2, WDR38, GLP2R, ATP8B3, DRC7, POU6F2, RGR, BLCAP, SIRT2, TRIM66, INPP5F, SDK2, PITHD1, TMEM163, SPOCK2, KCNC1, TSPYL4, RHOXF2B, SLC7A10, SOS2, UGT1A9, RBKS, PDE4B, TMEM151B,
EFR3A, ATN1, STON2, TDRD12, TSPYL6, G0S2, GPRC5D, CPEB2, TEDAR, ATP6V0A1, ISOC1, CYP4Z1, BOLL, EVPLL, SPATS2L, FLJ45513, UBE2E2, S100A16, RTL4, RRAD, VIPR2, ADORA2A-AS1, SARAF, SNTA1, FAM43B,
NGB, ERG28, TAFA3, SYNE4, FCER1G, CASP9, SYPL2, CACNA2D2, PTF1A, IRX3, TRIM44, TCEAL6, SLC24A4, PTS, HTR5A, LOC149351, MAGI1, LOC780529, GPR6, FZD1, DAPL1, TENT5A, EBF2, CACHD1, AQP11,
FGF1, TMEM117, GRIN1, SLC7A3, TWIST2, MAGEL2, RASSF9, ALDOC, RNF128, OR8D4, LOC642441, WNT3, SHISA3, NDRG3, ANKRD6, MUC3A, FBP2, GPR83, CNPY1, STRN4, PSMD12, ASIC2, ZC3HC1, ABAT, RAB30,
ITGB7, CLC, SHISA4, CA10, CFAP90, FOXP2, MROH3P, CPA5, CCDC80, HLA-DQB1, CFAP126, LOC100129935, GPR84, SDR16C5, CIMAP1C, SLC22A4, ABHD4, UTS2B, SPINT3, GZMK, CFAP77, BSCL2, TEX38, ITPKB, CIB4,
DUS1L, NAXD, AURKAIP1, NAA60, RESP18, RSPH1, SCIN, NBDY, AHCYL1, SPAG17, GABBR2, MFGE8, PPP1R1C, RASL12, SLC17A6, CFAP221, DTNA, DAW1, NPNT, TPD52L1, MIR22HG, PLCD4, PWARSN, C11orf97, ZNF385A,
ALDOA, FAR1, CD8A, PNMA3, GNPTG, SRPK2, PDCD6, TEX56P, ADIPOR1, MCHR1, TUBA4A, IL36R, WDTC1, B3GALT5-AS1, ZNF827, MREG, MVP, NAP1L2, GPA33, ANGPTL7, RET, ONECUT2, LRRC38, LOC100288798, LOC100272217,
SRSF8, HTR1D, MAGEE1, PTPRM, NOG, MINAR2, VSNL1, IGLL3P, WFDC10B, EYA2, NPPC, ASB12, PLEKHB2, BEX4, SERPINB8, RUSC1-AS1, GLMP, HTR2C, IGFL2, EMC7, TRO, GARRE1, SORCS2, TAFA4, TENM2,
GET1, MC4R, SLC17A8, ZBED2, SERPINB9P1, FUT3, MAGED1, PGRMC1, CXorf58, LINC00852, CLDN8, GLG1, MSTN, APBA1, CAMTA1, GABRE, VEPH1, TNP2, CLEC2L, HLA-DQB2, PALM2AKAP2, USP44, GALNTL5, CDH15, ONECUT1,
REV3L, BPGM, PNMA8A, RGCC, OAT, POPDC2, MRPL46, NANOS1, S100A2, NIPSNAP2, KCNN4, CSPG5, ADHFE1, HACD3, BABAM2, MRFAP1, GPHA2, SLC35F3, HTR1E, ATP6V0C, KLK8, YWHAQ, TCERG1L, GAD1, SMTNL1,
EPB41L4B, CTSL, RAB40A, SMOC2, LAX1, SIDT2, DNAJC8, PREPL, BMPER, LINC02693, CRISPLD1, MSRB2, SCGB2A1, FZD10, GABRA1, LOC728392, GPC5, ADAM29, IGSF1, RND2, EFCAB11, LINC00623, TAOK3, PADI2, TMEM17,
FAM156A, BMP4, ZSCAN4, ST14, CDH18, TNIP3, SHOX, ZNF474, HEPACAM, PTN, PRSS3, AGMO, UBE2D4, CRIM1, NAP1L3, ZFHX2, FXYD7, CCNDBP1, PTPRT, CHST5, VWCE, CD81, IGSF10, AVPI1, SEPTIN8,
VCAM1, KLRC3, LOC100128364, FAM47E, NQO2, C8G, WLS, NOP56, PGAM4, SLC3A2, TGFBI, EEF1A1P9, ZNF473CR, RAB26, CD27, VPS41, RSPH4A, ESYT3, NR4A1, NOMO2, NXNL1, TMEM266, DCDC2, GJA1, PF4,
TMEM229A, STARD10, GCSH, CAMKMT, OMG, SLC6A19, TUBG2, PYGM, MGC24103, NISCH, SAA1, USP5, SLC7A8, CX3CL1, PLAC4, CIMIP2A, KCNC3, SYT12, CEPT1, DYNLT5, RDH12, KCNAB2, ULBP1, LGALS2, OR10V1,
OR10A6, FMO2, IDO1, IL1R1, TCF7L2, ITLN2, FGL2, LOC284825, ROPN1L, CDH13, SP6, EPHB3, USH1G, PFKP, DKFZp434L192, GFRA1, SLC46A2, TCP11, DNER, NDNF, TBC1D24, ETNK2, NOD2, NSG1, APCDD1,
MBOAT7, RAB25, EEF1A1P24, ZSCAN1, SLC7A11, COXFA4, NCAM2, KLK10, CCDC198, SHISA6, GFRA2, GLT8D2, CLIC5, SMIM10L2A, TUBB4B, RILP, FBXL13, EID2B, FBP1, SLC6A2, POU2AF1, MGAT3, GPR155, CTNNA3, LOC100128398,
LPCAT1, ANXA2R, CHRNA7, AMHR2, SLC22A3, RIPPLY3, CYP27A1, OR52E2, AHI1, BAMBI, CTNNB1, PRSS3P2, SFRP5, CENPVL1, FGF3, PLAAT4, KCNIP1, ANKRD9, SUCLA2, GRN, CYP4F11, PGAM1P8, ADCY9, CSRP3, CPXM2,
NDUFAF8, ATP6V1D, CR2, LIPC, EGFL6, LOC100288911, STAT5A, CD6, ADD3, TMEM215, CA11, DHRS7B, CFC1, CPNE2, OR1F1, KRTDAP, MDH1, NOMO1, RHBDL2, ZMYND10, CSNK1G2, TMX4, COLEC11, MORN5, LLGL1,
GRXCR1, SNRPN, OR10R2, FAM13B, CRELD2, PEG3, CIMIP7, PIAS3, SPHAR, DCUN1D2, VWC2L, OR2H1, MMD2, MTCH1, IFT140, SLC25A13, KRTAP5-9, PGAM1P5, BIN1, CDS2, TPST1, CADM2, ALDH4A1, SLC43A1, ELN,
CABLES1, SIRPA, EPCIP, IRAG1, PHLDA3, KCNA5, KLHDC9, ODF2, SLC39A12, CITED4, FBXO36, SLC12A9, CBLL2, IL17RA, ADGRG1, RSRC1, ZFHX4-AS1, CAPSL, SLC9D1, CFAP299, TUBE1, MTERF2, CTNNA2, DNAI7, ADAM22,
PAPPA, CADM1, USP45, LGI1, RNF207, SPMIP5, SLC25A41, SMCO3, ZIC3, EPB41L1, RTN4, GUCA1B, TCEAL3, LGR4, GJB2, ITGA7, ACOT12, GDE1, VN1R5, FADS6, HSPB8, SYT17, PF4V1, RUNDC3B, DRP2,
AGMAT, FBXL19, GJD4, LINC03124, PEG10, PCBD1, GC, CTRB1, SLC35G2, MOBP, LGALS13, RITA1, TMEM229B, DHRS11, NDUFC1, FOXO1, BNIP3, LRRC36, ASB16-AS1, ATP23, DMRTC1, HEY2, PACSIN2, PPP1R42, SPOCD1,
MAK, TNFSF9, TNNT1, MAOA, FOLR1, AOC2, STYK1, IRX2, ATP6AP1, MEST, COPRS, BBS4, TSLIG3C, SHROOM2, IL10RB-DT, ADSS1, ABCC9, EDNRB, TTYH2, MYBPC2, PPP3CB, CNTN6, CISD1, GPR17, SFTPC,
P2RX6P, HOXC4, PKIB, ACTC1, DNAH6, RIMS3, CYB5D2, TMEM144, PMS2P1, SH3D19, VWC2, CXCL3, OR2L13, SIAE, SLC25A23, GYG1, TRIM54, TSPAN3, CSMD3, NKD1, TMEM222, STOX2, EBF1, RSPO4, LINC00334,
TTF2, AVPR2, ZMAT3, PRCP, RFPL3, ABHD11, TM2D1, TRIB2, SCAP, GBA3, WNT6, GABBR1, VAMP1, GALNT16, STXBP6, PON2, ENKUR, ALDH5A1, CYP2S1, MYOZ3, SGSH, RNLS, IRAG1-AS1, COPS6, MMP21,
PIPOX, HLA-DPB2, HPCA, FHIT, AIG1, PGAM1, TOM1L2, EVC, ARHGEF17, GALNT3, BARX1, SOX14, PRXL2B, BRINP3, TMEM190, PRPS1, GABRQ, TMEM43, STOM, DYNLL2, CCDC110, PPBPP2, EPHA10, CCDC3, SEC14L2,
AK4, PHF24, FAM110C, RBM23, NAP1L5, P2RX6, OR13A1, KIZ, SUMF2, TAF12, EMC1, IRX2-DT, APOBEC3A, MRO, TSPAN11, TM7SF2, PABIR1, PACSIN1, CHGB, OR6C2, SLC38A3, TGFBR3, NBEA, SRD5A1, EGFLAM,
FUT8, LOC442293, DIRAS2, OR10H4, PLTP, LRRC9, CIMAP3, CD8B, HS3ST2, GUCY2C, LOC100131170, SEMA4A, C22orf31, TSGA10IP, DSC1, ELOVL4, SLC16A10, CHST1, SOX10, CT47A11, VAT1, CITED1, NMB, SMAD1, AMDHD1,
DZIP3, SH2D5, FHAD1, TRPC5OS, PGAM2, UBC, TWIST1, SEPTIN3, IKBKE, CIT, SGSM1, ME1, MAN2A1, GOT1, KCNU1, EEF2K, GARNL3, TFR2, TMEM175, MPP2, SLC22A16, UBXN10, TAL1, CGN, NT5E,
BFSP1, KRTAP5-2, EPS8L2, BHMT2, ZNRF3, LOC100131315, ACAA1, SMR3A, XKR7, SMIM24, EFCAB12, SH3GLB1, MEIS3P1, PRL, CCDC30, ASIC1, TCN2, SLC60A1, SRPRA, KCTD4, SPANXA2-OT1, PRR5, SHISAL2A, HAS1, SV2A,
DDX51

Low expression (615):
DDX20 GOLGA8J SERPINB3 PRAMEF1 ZNF182 MYH4 MICAL1 SLC9A4 YY1 TACR1 MMP12 RPS15 ARMCX6 LINC01548 SETX CARD18 CPO CCL13 SPO11 PDCD1 NOBOX FAM13A-AS1 FANCC RPL24 MS4A2
RPL10 PCBP1-AS1 FKBP7 C6orf120 HAND2 TIPRL MAFB EHMT1 FHOD1 OR51E1 NCK2 TAS2R9 ZNF683 CD1E PIK3CG TIPARP CAVIN4 SLAMF7 AGAP2-AS1 HCCAT5 PSMA8 SNRPD2 HPS3 ZBTB46 CBARP
TNFSF13B ZNF250 RPS27A GAGE12J LOC51145 POF1B CLDN6 CCL8 GPR173 FAM225A HPSE2 GATA4 RPL27 LOC619427 CCDC183 LOC100132304 WDR86 FOXG1 RPL23A GPX5 ACSBG2 PLIN4 LIMD2 GOLGA6L9 YPLR6490
GGA1 MAS1 RPS26P11 ARGLU1 LMO7DN LARP1BP1 ZNRF2 PPP1R27 TMPRSS15 CASP12 CSN3 MEAK7 RBFA MAPK7 LRRC45 SRRM5 AREL1 CD1C CLDN25 IL18RAP SYT8 PADI6 BAZ2A PM20D1 APOH
TBC1D17 PSME4 GOLGA6L5P PRG2 RNPEPL1 RPL17 LZIC PTRHD1 FKBP8 CD96 VAX2 ARHGEF2 LRRC31 RPS16 MACF1 HOXB6 TEKT3 MMP11 RPS15A TPT1 LOC389199 CIMAP1B KRT80 SKIC3 LYVE1
GPR31 TGM3 EXOC3L4 CPB1 MMP13 ALDH3B2 MED13 TTTY6B TSPAN14 RPL19 TSSK3 TENM1 RPL36AL RPL13A EXOC3L1 ATF5 IL16 RBM46 YIF1B PLA2G2C NUMB STPG4 EGF SOX15 CD151
ZNF334 RPS28 USP37 SFSWAP FBXO46 POM121L8P RAB17 PLS3 MTA2 UGGT1 LOC100132658 DMRTA2 DHX37 MTF2 PCDHAC1 COL6A6 SREK1IP1 ZNF322 SIRPD BCDIN3D CTNND1 FABP12 HTR3A SPATA3 NFYC-AS1
FRMD7 DLX4 PHF20 RPL10L ZNF526 IGF2BP2 C10orf62 ZNF841 CLEC9A PRR34 LINC01249 SMAD4 CD300E TEKT4 GJB7 CEP95 PRPF38B HYCC1 FAM174C KLF11 LOC100130987 ZNF44 RPL36A PHOSPHO1 CORO7
ANAPC11 UBR5 MIXL1 SMURF2 MAGEA5P YY1P2 RPS14 ERMN GPRC5A ADGRF4 ODF1 ZCCHC7 MYH13 PRR23A RPL37 RBMX2 GTPBP8 C4orf50 PUS7L RPL27A TRIM63 PGLS ZNF501 XKR8 RPS10
RPL3L COL11A2 LINC00670 TYW1 PRKX SLC10A1 AMH NRIP2 KCNJ15 SIAH2 FCGR2A BRME1 FBL SYNE3 CD226 RPL18AP3 IDO2 SSR4 EFL1 FAM74A4 SMG1P1 CRACR2A IL24 TEX29 CIB3
ZNF302 OR10H5 SLC25A53 ZNF681 TRMT10C DDX10 KLF6 ZNF784 EIF4EBP1 TTLL2 RPL7A C3P1 LRGUK DCP1A SGMS2 TBCEL RPS18 SLC5A5 TTLL3 GJA5 RPS17 PAFAH1B1 SEMA3B BMP15 NUP107
PROKR2 EIF3K NPS FOXI1 SF3B5 MYBPH ZBTB35 FMN1 FER1L6-AS2 CUTALP ZG16B LINC01205 ADGB CCDC196 MAGEA9 EEF1B2 LINC01120 KLF13 APOL5 CLEC4D EVA1A STX2 PARP16 WDR43 SPINK6
OR6N1 LINC00917 ZNF552 UPK3A RPL9 MOB1B HBP1 PTPRS IQCF2 ZNF268 LOC100130357 ITCH MGC34800 MYNN DDT GAL3ST2 ATP11B RPL18 IGF2BP3 FAM120AOS LINC02873 LINC02908 MEX3A CHMP3 SSR2
HAPLN2 TGIF2LY MYOT TMPRSS2 TAT FLJ33534 PFKFB3 TGM1 RPS23 MIR663AHG MATN4 RPS21 MYOC SELENOH RPLP0 MARCHF6 MAPKAPK5 RCC1 RPL32 RPS4X FAU VASH1 GOLGA2P10 ZNF345 BIRC6
WDR13 ACP5 ZBED4 ZC3H11D EZH2 HOXC6 RARG RNF216P1 CD200R1 NAP1L1 EEF1A1 PRR15 FOXE3 ATXN3L KDM5B KRTAP13-1 CBR4 CDH19 TFF1 ELOA KMT5C SDR16C6P B3GNT5 UTP20 LEF1-AS1
RPL10P1 RBM3 RUNX1-IT1 CP SNRPD2P1 WHR1B SNRPB2 SPANXN3 APOBEC2 CSE1L TMEM213 TRMT10B NUP50 ZNF148 GARIN1A BEND3 EPOR SNHG5 HIKESHI C12orf57 C11orf86 PUS3 PPP1R14B CCDC42 ADAMTS7P3
LSM7 PET100 GNLY RPL17P50 LINC02875 ZNF135 ZNF3 B3GNT8 HILPDA SLIRP-OT1 ZNF598 TFCP2L1 PNPLA2 ZNF300 POLA1 ABRA KERA C9orf85 MYH11 BTF3 LOC100240734 LRP6 RAF1 HNF4A MYH9
CILK1 ULK2 SLC30A4 PAX5 CFAP57 CPA6 EIF2S2 TMIGD1 EXOSC1 ANKRD49 TIGD1 DGCR8 LEMD2 LOC554174 NDUFS5P2 CEP85L DERL1 SLF2 CHTF8 IPO5 ZNF398 RPL23AP7 WSB1 FER1L5 CLEC4A
POP1 TPH2 MAFIP RPL39L DBN1 RBMXL3 H3Y1 DOT1L MRPL48 CCL14 ODAM RPS27 CYSLTR2 RP1L1 TPT1-AS1 ICAM1 LPAR3 OR10G7 RPL37A TBC1D26 PIK3AP1 ZNF256 ABI3BP RPS29 LMOD2
CGGBP1 MGAT4D CROCC LCE1F CLEC18A CDH16 ITPRID1 LOC100128816 PEX10 OR8S1 C20orf181 USP29 F2RL3 KLRD1 TIGD5 TAF1L ZFP62 RPL22 POU2F2 OPN1LW PAPPA2 UXT KLHL24 SFTPB TEX13B
JRKL LOC100130171 FGF21 IL12B SLAIN2 RPL36 NCKIPSD PTH GUSB B4GALNT2 UCP2 GPALPP1 MED14 TIA1 SLFN12 MEP1A OR2T27 TBC1D10C TMEM89 HDAC7 ZBED11 CLSPN POLR1D ZDHHC19 GOLGA8IP
MS4A12 RPL13 TOX4 SYNGR4 LOC401242 KLHL11 KIAA1210 SLC35G5 FOXE1 ZNF358 LBP ATP5PDP3 SLC13A4 LNPEP SP9 CHD2 TLR9 KCTD10 DLX2 LINC00313 MAN2C1 AKR1D1 RPL38 RPS19 GGT1
NAT16 ZNF763 GABRP MRPL54 NFX1 PLD2 IPO13 CNTFR-AS1 APIP HTR1F LILRB5 U2SURP ZNF292 ZNF695 ALPK3 NAIF1 CMBL PTGES2-DT ZNF84 ANKRD50 TOGARAM1 MRPL35 RPL29 TPO SPATA31H1
PCDHGB2 HMGXB4 CAMSAP1 OR2AK2 ADAM20 WDR62 TRIM15 TCF4 RPL34 MUC5AC BTN1A1 KNOP1 BAHD1 LALBA BDP1 FANCM FRG2 MRPL41 PGLYRP2 KITLG MYO1G ERICH1 HOXA9 RPS8 GPR63
APOA5 PCBP4 ZNF35 HERC2P2 KLHL10 KRTAP4-8 OR5M3 SNRNP48 CCBE1 SLFN14 TBX10 SERPINE3 SSBP1 SLC17A9 TRIM11

Set: periaqueductal gray substance, dorsolateral portion
